# outer CP in frontal polar cortex

Organism: Homo sapiens
Source: Harmonizome dataset Allen Brain Atlas Prenatal Human Brain Tissue Gene Expression Profiles
Set type: tissue
Association: gene-tissue associations by differential expression of gene across tissues
Measurement: gene expression by microarray

High expression (1476):
TUBB4A, ALKBH4, MRRF, PART1, ZSCAN9, OR10H3, TUBBP6, INTS12, SERPINC1, EHMT2, UCK1, ARMC7, SHTN1, RNF25, FMN1, ARSK, DOP1B, VSTM2L, C9orf78, ZBTB6, LOC643923, TEX264, C17orf58, PTPRO, DUS2,
PRXL2A, TRMT61A, ARPC5, CTNNBL1, SLC39A7, CSRP2, GNAO1-AS1, MB21D2, DRAXIN, NEDD9, PACSIN2, EIF2B4, CSRP1, BAG5, OR52N5, LRRC27, PTX3, OR11H6, ERICH1, GPR161, SUGP2, STK32B, PRSS23, LOC646999, REPS1,
CXXC4, ARL8A, SPNS1, SGCG, CLDN1, SMS, SNAI2, TMED9, MAPK12, PIAS4, RPL7L1, RNF24, CORO1B, ANAPC1P1, ELOVL6, TAPT1, SAP30BP, DPY19L3, LINC01102, MAMLD1, UBE2R2, MIPEP, VSTM5, BAZ1B, FZD4,
CKAP4, PSMD11, ACTR3BP2, LINC02908, AKNAD1, TMEM108, ADCY8, POU3F3, NSDHL, SRM, LPAR2, OVOL3, NDUFA10, TSPAN14, HIPK3, ADGRL3, TIMM22, CRK, POU3F1, ELAVL3, JPH1, ZNF3, SETMAR, SUN2, SDK1,
ZMAT2, LINC01098, L3MBTL4, KDM1A, MYT1L, UGT2A1, ALKBH3, PM20D1, TWNK, USP10, AACS, MS4A3, MAGEB3, AP1M1, WDR70, CPNE8, AP5Z1, NPY1R, MRM1, KPNA3, LOC284825, PPA2, PLK2, GRAP2, CDC123,
TSBP1, SH3GL1, TRAFD1, TTLL1, IMP3, RNASEH1, ADAMTS9, ANO4, EIF4A1P4, RDH13, BZW1, IWS1, CMC2, CTCF, PWP1, LOC100418883, RRM2B, PRKAB1, NLRP2, OR2AK2, SETP10, PSMC1P9, XRCC5, CFL1P1, VPS53,
ETV6, ESR2, TOX3, GDAP2, GRM7, LOC100286946, CLASRP, RMND5B, KCNJ6, CNIH3, GPR21, TNPO3, BRME1, CASP2, OR2T2, RDH11, CIAO3, RNF185, POTED, CHST10, TNFRSF21, SDHA, PIP4K2A, DPP3, CEP104,
PCBP1, SLK, CHMP6, PIN4P1, BCS1L, ADAMTS17, NLN, RSL1D1, APBB3, PPP5C, SPO11, BCAR1, ACTR3B, TBX22, TAL2, NDUFS2, DUSP4, ZNF282, NIPSNAP1, PREB, SMARCB1, EXTL3, RPRM, ACTL6B, METTL3,
NCOR1, CNTN3, COPG1, FER, TAS2R14, CNDP2, ZBTB49, PITX1, NPY5R, ARK2C, GTF3C1, CHST11, GPATCH1, TCTN2, ZFPL1, COLGALT2, SCFD2, PASK, MPV17L2, ZNF554, PPME1, TRMT61B, TTF1, FRMD4B, PAK2,
ZNF622, POLR3E, SPDYE2B, CYP2D7, LRCH1, ZNF506, LMO4, TRAF4, ADD2, PRCC, HDAC9, WDR20, ERAL1, RAB40C, VCP, UBE2L6, IDH3B, EIF2B1, TMEM185A, MBD5, CIAPIN1, LUC7L, TRIM3, PLGLB2, UBE2G1,
UBE2QL1, ZBED2, OBSCN-AS1, ZNF428, GLRA2, LOC642661, SAP130, PIGS, CFL1, PCDH10, LDB2, AAMP, POLR3C, SPANXN3, NAPA, HNRNPAB, SREBF2, SARS1, PSMD2, WWP2, PICALM, NSFL1C, ZKSCAN3, RCVRN, NAV2,
DNAJC7, ZNF585A, CLNK, ZNF589, KRT16, ITGA9, BIN3-IT1, IFNA16, TRPC4AP, GAREM1, SESN2, M6PR, TSSK3, METRNL, TRPC5, PRPSAP2, ELL2, SLC25A34, UBR4, ELMOD1, CAPRIN1, CRACR2A, LINC02912, MRPS2, BPHL,
ZNF225, C12orf43, PREP, ZBTB7C, PARP2, TOMM40, GTF2E2, IDH1, HARS2, RRP1, ZPR1, NSG2, CABLES2, ISG20L2, TMEM200C, LINC01587, CXCL13, ATXN7L3, OR5T2, POLB, DDX42, CBLN2, TRIM27, MTARC1, SLN,
ENOX1, NXNL2, PANK2, BLOC1S4, AKT1, MTPAP, FOXR2, ACTR5, POLR3D, DOHH, CHMP7, SH2D4B, BZW2, PDAP1, LOC346329, DBNL, FAM32A, PA2G4, SIRAL1, CLDN20, TOX, EDC3, VMA12, GNAI1, DDX5,
KCNK2, ASCC2, CUL1, VPS72, ARIH2, PPP1R18, PSMC5, AHSA1, LZTR1, GALNT2, ILKAP, LMBR1L, PSMC1P4, CLN3, PRDM4, HIP1R, AGO2, ZSCAN32, USP19, CAP1, ATCAY, COQ3, BANF1, PARG, TMEM192,
PLEKHO1, ME3, WDR48, TTI2, RUNX1T1, MUC5AC, ZMYND19, ZNF552, PPM1G, NEUROG2, PSCA, POGK, ZNF821, LOC100132062, DCAF5, CDC16, PSMD13, KCNQ4, MEOX1, NCOA1, OR12D3, DPP6, TUBA3E, DCTN3, FGF5,
CS, BTBD2, MIIP, FKBP4, SIRT7, EIF4A1, DLG2, MIR663AHG, PRR23A, TMEM43, RANBP9, REXO4, STXBP1, LOC145783, OR11H1, TET2, IL7, DDA1, NSUN2, RNPS1P1, NOMO2, AMER2, ABCF2, LOC646517, SERINC3,
MORC2-AS1, BYSL, FAM217B, EPB41, HSD17B7, EIF2B5, PYM1, CHFR, OR5K1, RBFOX2, FDFT1, NUP58, ACAT2, TCP1, TFIP11, ASB8, SLC22A25, MAN1C1, ARFGEF3, MARCKSL1, CYTH2, SEMA4C, ADCY3, RAD17, TERF2,
DAPK3, PCDHB7, SAT2, LIMCH1, BCL9L, YKT6, NAG18, EML1, SNRNP70, NCOR1P1, WDR72, LRRFIP2, TTLL2, GRIP1, SLC61A1, PODXL2, MRPL4, STRADA, CHPF2, KAT8, CCDC28B, RCAN1, TUBAP2, LOC100287015, HNRNPA2B1,
HNRNPLL, NMNAT2, COTL1, KAT5, ZSWIM6, NOP56P2, FOXRED1, SEPHS2, VPS33B, MLF2, CDC37, EDC4, DUSP12, TCP1P3, ZDHHC9, ZNF740, CCR2, MICAL3, ZNF565, ARL15, TMUB2, PIGU, IZUMO1, DCAF1, CLMP,
BRD9, RUSC1, ANAPC2, FBXL8, RNF5, FBN3, BCL7B, MAD2L1BP, G6PC3, MEN1, TRUB2, DEPDC5, KAT14, NKPD1, NAPRT, RNF34, IP6K2, ARFRP1, EIF1B, GPR35, ATP6V1B2, KCNV1, AP2M1, NT5C3A, CCDC51,
BEGAIN, RAB4B, SDHAP1, RXYLT1, NCOA6, NUTM1, MCU, AP1B1, NUDT10, NSMCE3, LINC00668, PPP1R7, WDR46, OR10AD1, SLC35F2, UBE2Q1, CHN2, GC, CREB3, RBM4B, YPEL4, CLCN4, TMEM203, LSM14B, ZNF8,
IFT52, TIGD3, SNIP1, APBA1, QDPR, GART, OTOA, FNIP2, RAB7A, DIABLO, PLA2G6, PBRM1, SNAP25, PRR3, MTCH1, RRAGD, AKR1C1, USP32P1, PTCHD4, PSMC3, IST1, STIP1, COCH, TECTB, SNRPA1,
ZNF250, COPE, FTCDNL1, NEURL4, MTX1, PABPN1, DDX41, LOC729317, LOC90784, WDR47, STRADB, TAGLN3, NDST3, AAR2, UBA3, ATP5F1A, LRRTM1, ZYX, ARHGEF10L, FEM1A, RFPL1S, CARM1, WWC1, SERPINB10, HSD17B7P2,
B4GALT7, OGG1, PANK1, TUBB3, ADAMTSL3, MCTP1, ARRB1, ADCY10, TUBA1A, PNPLA3, SPEN, SLCO3A1, BRCC3, GPR85, ZNF738, TMEM62, EEFSEC, C1QBP, COLEC10, CTTNBP2NL, TMEM44, TADA2A, HNRNPUL2, MAP4, YJU2,
VPS8, RAB17, SLC23A2, KCTD5, ST6GAL1, HECW1, USP21, ALG9, CHST12, TMEM234, CTTN, TGM3, EFL1, PSMC2, YBX3, CEP170, FAM124A, SPATA9, FGF9, MAST1, NELL2, CENPT, BST1, SMARCA4, SMR3B,
RAD51D, UCKL1, GDI1, VPS28, CNOT3, GTF2B, IGFL3, CYP4F11, HAUS7, SEPTIN6, STAU1, SURF4, CENPBD1P, KLHL25, LOC100128288, ZNF609, CSNK2A3, ZNF175, PDXDC1, ARFGAP2, TMEFF1, FZD9, CCDC81, ATP6V1E1, SETDB1,
ARPC1A, LRRC45, ATXN2, TRAP1, GLOD4, NSUN6, CXXC1, AKR1B10P1, POLR2B, ARPC3P3, LOC100287590, RNF150, NKIRAS2, ATP5F1B, PAFAH1B3, NEBL, C17orf100, CIBAR1, ZNF441, MON1A, ZNF343, EFNA3, PIK3CD, PWP2, YEATS2,
LRFN2, CIBAR1P2, APH1A, SRRM4, SLC38A7, DHX37, DPYSL3, METAP1, ZNF283, PTCD1, PINX1, RAB11A, UTP4, TTTY22, RTN1, DNMT1, ABL2, TOP2B, GFRA2, SLA, NME6, GYS2, B3GNT2, UTP6, AP4B1,
ZFTRAF1, DUSP28, FADS2, FOXI3, ACSL1, SLC7A1, VARS1, EIF2B2, ALKBH7, CRMP1, FRA10AC1, PI4K2A, RGS21, PGD, DNAJC17, PPP1R14C, MCPH1, TUBB7P, LY6G5B, STMN1, CAMKK2, LOC645181, SAMHD1, GJC1, DDX56,
ABCA10, EIF2S1, PCDHB17P, GPHRB, TACC2, BIN3, ELAC1, CSNK1E, HOOK2, RBM8A, FOXRED2, FDPS, FASTKD4, TSC2, GALNS, PANK4, UST, TUBGCP4, FH, VPS45, FSTL5, HEXD, RIOK1, ARFGAP3, NOP2,
MACO1, NDST2, MTOR, LOC100131471, EPS8, NOL4L, BTBD18, KBTBD2, SRGAP1, GORASP2, CLTA, ATF7IP, AIMP2, CRCP, PFKL, GGT6, IL36RN, BCAS3, FBXO21, LOC100288893, FNTA, AKR1C3, RNF8, PCIF1, MLLT3,
KDM2B, C16orf86, SPSB3, KTI12, H2BW4P, KRT33A, SPANXN5, ZNF408, SEC61A2, LNX1, KASH5, GRIN2C, LINC00265, AFG3L2, RBMXL1, BRPF3, TERT, TRAPPC12, ZNF562, PAF1, EIF4G1, UTP25, LOC387820, CSRNP2, WDR45,
MROH2A, BACH2, OTUB1, EPRS1, UXS1, PSME3IP1, RUVBL1, KBTBD4, PRRC1, DAGLB, NARF, FAM106A, JUP, MACROH2A2, PPHLN1, MFAP1, ZNF827, RAB1A, UBE2E1, DCUN1D1, MRPL18, EXOSC10, BECN1, ARMCX6, ACIN1,
PCOTH, TTI1, BMP2, PCDHB4, ENPP3, MAPT, COQ6, SF3B2, GALE, INO80E, AP4S1, PIP4P1, FEZ1, CDK5RAP1, ADPRS, ZNF791, MEAK7, CLASP1, MDH2, XRCC6P5, DENND6B, LINC00470, CALM1, VIPAS39, CYB5B,
DNAAF2, C1orf50, ACTG1P4, NPY2R, KLHL22, SERPINB4, DRG1, KLRD1, ACAT1, XRN2, TPM3P9, CTDP1, CCDC136, ECD, ZNF146, HPS6, MAP3K12, PGBD1, MOCS3, GPC2, KRT31, DLK2, MVD, SEC24C, SNUPN,
ZNF711, OR4C45, ZNF630, JAKMIP2, RBM4, OR56A5, SLC4A1AP, MOK, CKAP5, CAVIN4, TGFB3, ERCC3, RUNDC3A, RAE1, FARSA, ANAPC5, METTL2A, KANK2, SPACA7, SLBP, ZNF786, DUOX1, ZBTB40, ZEB2, RSKR,
SOSTDC1, NOL9, LINC02909, ATXN3L, FRMPD4, ARFIP2, RAB2B, NCAM1, NGDN, ARHGDIA, YJU2B, YARS1, NFKBIL1, KRTAP3-3, BRD3, CYP2R1, KCNK9, CTF1, PBX1, ZNF804B, ACP2, VMA22, C11ORF48, GTF2IRD1, MTERF1,
PTPN5, ZNF48, ARHGAP15, LINC00474, PMS2, TM6SF1, PTP4A1, LOC440434, GSDME, CHKB, H2BW2, MCF2L-AS1, HGSNAT, PPIA, FKBP8, ZNF211, ZNF407-AS1, URM1, ARPC4, PDZD7, SIN3B, MAPRE2, F8A1, PSMA5, SLTM,
PRMT1, STARD3, PABPC4, ATAT1, ZNF639, CSNK2A1, ACACA, NAGPA, UBL7, MIEN1, PPP3CC, RAB5B, CSNK1A1P1, ZNF629, DCTN2, TIGD2, PITRM1, CLVS1, NUP88, TIMM50, HMGA1, NUDT13, HINFP, SEMA4A, GARS1,
NAV3, IFNG, FRMD5, BAD, WDR82, CIRBP-AS1, PRPSAP1, PAEP, WBP2, SLC25A46, SNW1, FN3KRP, KIRREL3-AS3, ARL10, VLDLR, PGBD4, PPP1CA, SRSF5, LOC100129321, BCL6, FLAD1, EXOG, JMJD4, MCRIP1, INIP,
LALBA, NCK2, GANC, NKAIN2, APP, EIF4H, OS9, NICN1, PPP2R5D, RPS6KA5, CBLL1, GPKOW, PUM3, FGG, C4orf46, MOSPD3, IMMT, CPNE1, HDGFL1, TTC1, MRPS34, NFKBIE, AURKC, KRTAP19-5, COPS7A,
KLF7, TMEM121B, OR8D2, CPOX, TKT, MRTFA, MANBA, ZNF485, TBL3, LOC284242, FAM223A, GTF3C5, CD2, LRRC74BNL, GPR19, EOLA1, C1orf159, UBE4B, TOPBP1, AP3B2, DMAP1, HARBI1, ENDOG, NOC4L, SUPT20H,
MUL1, NCBP3, RPL34-DT, TBCCD1, HOXA6, TUBAL3, KCTD10, CTIF, PRDM10-DT, RNF148, GNAI3, POGZ, MTIF2, SSX3, NAA40, DGUOK, OR10A2, IGSF8, GDAP1L1, CHSY3, LINC01556, CDIPT, CRYGS, SEPTIN3, EXOC3,
SPATA19, TWF2, UQCRC1, LOC148413, FLJ45248, SCD, FGF12, ZNF507, LINC00999, POLR3F, QTRT1, AKR1C4, ACAP3, UBE2V2, MEIS3, ZNF789, MTG2, DPYSL2, ACTR1A, TOP3B, SLC11A2, SYNDIG1, CYSLTR2, TMEM222, CPTP,
RUVBL2, UBA1, NEU1, TERF2IP, PPP2R1A, DDX49, ATP4B, EMD, FXR2, PTPN1, SETSIP, UBXN2B, ACD, SCAMP3, GOLGA5, PRMT5, NDEL1, TLE3, HERC2, SYDE2, EVI5L, ARL14EP, CDH11, SEPTIN5, GON4L,
LRRTM2, OGFOD1, USH1G, MAF1, POLR2E, FLJ30901, IQCF5, HMG20A, PTOV1, SRP68, RMC1, DCTPP1, NXF1, ZFP69, RERE, CELF1, FAT4, GNB1, LOC100286895, IFFO1, SURF6, EIF5A, GSPT1, CAGE1, EPS15L1,
GOLT1B, RAB40B, GMPPA, ZFYVE19, ZNF75A, ZNF44, UBXN7, RREB1, ZZEF1, LRRC71, PCDHB13, CRAMP1, SSX2B, XAGE2, IGLON5, IP6K1, MLLT11, NHSL1, GABRA3, UBTFL1, LOC93622, UBQLNL, MPPED1, SRR, YLPM1,
FBXL20, BRF2, MRPL44, FLRT2, LRRC8B, NECTIN3, SEC13, ATP13A5, B4GALT5, TTTY7, MRM3, HIVEP2, FURIN, TBP, TBR1, WASHC2A, APOA1, PCYT2, PDE4D, SLC75A1, PSMB5, TOR1A, ST7, WFDC21P, TUBB,
DNAJC14, INPP5E, GREM2, ARHGAP35, LOC389705, KANSL2, RNPS1, HPF1, RASSF2, ANKS3, RXRB, LOC554206, SPTBN1, LINC00421, PIK3R5, ZNF653, MED27, EFR3B, SLC66A1, EBPL, DYDC1, PRKAB2, FBH1, SC5D, BSDC1,
SLC35F6, PITHD1, MVK, TALDO1, KLHDC3, RBM5, PLEKHM1, NARS1, TUBA1C, ZNF142, SEC14L3, LINC01003, C9orf152, ELOVL2, SBNO1, DPYSL4, TLNRD1, HECA, SRP54, MTRES1, C3orf62, HEATR3, STX12, TTC28, LOC401357,
MCCC1, EPC2, ASXL3, LRWD1, RALGDS, SBDS, LOC100133211, GPAA1, TRAPPC11, MIOS, PPP4R1, MMUT, LRRC47, BLMH, DAB1, MAPK14, GRAMD1A, ANXA9, HCFC1, MDGA1, PGBD5, CLDN4, ACOX3, ADAMTS14, SAC3D1,
ITPA, SLC9A4, IKZF5, TCERG1, EXD2, SRGAP3, MTMR14, UBE2H, TIMM44, KIF2A, GAS6, NHP2, SH3GL3, GPN1, SIAH3, BLOC1S3, LSS, LOC283788, GMPPB, CYRIA, ING1, DYNC1I1, PLGLB1, ATP6V0D1, TCEANC,
C8orf82, GOT2, MACROD2, NTMT1, KRTAP3-2, AXIN1, SBF2, MASP2, TEPSIN, CSGALNACT2, RNF5P1, LINC02915, DCLRE1C, TINF2, MYO16, TECPR1, SKIC2, SDF2, SUCLG1, MLLT6, DBR1, RPUSD2, LCE1F, UTP18, HDAC2,
TMC2, RNF113B, SPANXN2, GALNT18, PNO1, CALCA, SF3A3, HTRA4, PDPK1, PSMD1, VPS35L, UBLCP1, ELOF1, FAM117B, TM2D2, DHX38, LINC00526, HPCAL1, MIF4GD, CEL, ARHGEF18, ZNF883, ZFAT, GRM6, SCRT2,
GSTCD, TMEM9B, ZBTB48, TAS2R45, FLJ21408, FASTKD3, DDX24, TRIM32, LSG1, LOC729409, SSU72P1, MAP1S, NECTIN4, BFAR, TRAPPC3, PFN1P2, RNF32-DT, RNF145, MAP7D1, LGSN, TARS3, ANKRD52, NRBP1, COPS5, LIPI,
ZC3H7A, ADD1, YRDC, MSMO1, PRKAR1B, ADCY2, AGAP9, MICU1, NCOA4, IL15, PROM1, FUS, MRPL10, LIG3, LOC100130331, IGFBP2, MPND, C8orf33, ABCA11P, VPS26B, ACAD8, OVCA2, STRIP1, GFOD1, DMXL2,
HNRNPKP3, ANKRD18DP, FAM50A, GGA3, NTN4, TRIM23, GSK3A, ANKMY2, RALGPS1, KLHL15, LOC100130746, DEFB107B, CRSP8P, HECTD1, KARS1, ZNF77, UBQLN4, TPSG1, TRIM36, ZGPAT, DNAJB5, FAM171A1, ECH1, PSMD3, RTF1,
UCHL5, FAF1, MTCL3, KDM4A, TOP6BL, DDX23, OR6K3, METTL13, TRMT6, PCDHB9, ZNF18, ZMAT5, RORB, ERI3, ITSN1, XIAP, SEMA6C, FADD, KRT34, ZNF436, RNH1, RBP3, FBXO46, LYPLA2, AGO4,
MADD

Low expression (150):
- C1QB (complement C1q B chain)
- RASGRP1 (RAS guanyl releasing protein 1)
- KCNJ10 (potassium inwardly rectifying channel subfamily J member 10)
- TST (thiosulfate sulfurtransferase)
- MITF (melanocyte inducing transcription factor)
- IFI27L1 (interferon alpha inducible protein 27 like 1)
- SVIP (small VCP interacting protein)
- KANK1 (KN motif and ankyrin repeat domains 1)
- TYROBP (transmembrane immune signaling adaptor TYROBP)
- PWWP3B (PWWP domain containing 3B)
- PLP1 (proteolipid protein 1)
- TP53TG1 (TP53 target 1)
- SPP1 (secreted phosphoprotein 1)
- ITGB2 (integrin subunit beta 2)
- DOCK1 (dedicator of cytokinesis 1)
- DEXI (Dexi homolog)
- TREM2 (triggering receptor expressed on myeloid cells 2)
- LAT2 (linker for activation of T cells family member 2)
- FST (follistatin)
- ADAMTSL2 (ADAMTS like 2)
- LMO2 (LIM domain only 2)
- TLR1 (toll like receptor 1)
- MT1H (metallothionein 1H)
- MRAP2 (melanocortin 2 receptor accessory protein 2)
- TRPS1 (transcriptional repressor GATA binding 1)
- ATP2B4 (ATPase plasma membrane Ca2+ transporting 4)
- MERTK (MER proto-oncogene, tyrosine kinase)
- ACADVL (acyl-CoA dehydrogenase very long chain)
- LOC648771 (60S ribosomal protein L12-like)
- ADRB2 (adrenoceptor beta 2)
- RPL12 (ribosomal protein L12)
- TESC (tescalcin)
- TLR5 (toll like receptor 5)
- KL (klotho)
- IFI27L2 (interferon alpha inducible protein 27 like 2)
- GFAP (glial fibrillary acidic protein)
- PAG1 (phosphoprotein membrane anchor with glycosphingolipid microdomains 1)
- RAMP1 (receptor activity modifying protein 1)
- EML4 (EMAP like 4)
- FHOD1 (formin homology 2 domain containing 1)
- UNC119B (unc-119 lipid binding chaperone B)
- HBG2 (hemoglobin subunit gamma 2)
- LY96 (lymphocyte antigen 96)
- EAF2 (ELL associated factor 2)
- TMT1A (thiol methyltransferase 1A)
- ACOT13 (acyl-CoA thioesterase 13)
- HBG1 (hemoglobin subunit gamma 1)
- ADORA3 (adenosine A3 receptor)
- TP53I13 (tumor protein p53 inducible protein 13)
- ANAPC16 (anaphase promoting complex subunit 16)
- TBXAS1 (thromboxane A synthase 1)
- AIF1 (allograft inflammatory factor 1)
- FCGR2A (Fc gamma receptor IIa)
- SLC7A7 (solute carrier family 7 member 7)
- SOX21 (SRY-box transcription factor 21)
- MT1E (metallothionein 1E)
- CX3CR1 (C-X3-C motif chemokine receptor 1)
- HAR1A (highly accelerated region 1A)
- ANKRD20A3P (ankyrin repeat domain 20 family member A3, pseudogene)
- MT2A (metallothionein 2A)
- EPCIP (exosomal polycystin 1 interacting protein)
- PMP2 (peripheral myelin protein 2)
- C3AR1 (complement C3a receptor 1)
- ZFP36L1 (ZFP36 like 1 zinc finger CCCH-type)
- ECHDC2 (enoyl-CoA hydratase domain containing 2)
- LINC00597 (long independently transcribed non-coding RNA 597)
- MT1B (metallothionein 1B)
- ANGPTL6 (angiopoietin like 6)
- FAH (fumarylacetoacetate hydrolase)
- GMFG (glia maturation factor gamma)
- LY86 (lymphocyte antigen 86)
- MATN2 (matrilin 2)
- ANKRD9 (ankyrin repeat domain 9)
- PIGV (phosphatidylinositol glycan anchor biosynthesis class V)
- C3 (complement C3)
- CMTM5 (CKLF like MARVEL transmembrane domain containing 5)
- PAICS (phosphoribosylaminoimidazole carboxylase and phosphoribosylaminoimidazolesuccinocarboxamide synthase)
- MT1L (metallothionein 1L (pseudogene))
- TMEM91 (transmembrane protein 91)
- ANKRD20A13P (ankyrin repeat domain 20 family member A13, pseudogene)
- PALLD (palladin, cytoskeletal associated protein)
- VSIG4 (V-set and immunoglobulin domain containing 4)
- CHDH (choline dehydrogenase)
- FLI1 (Fli-1 proto-oncogene, ETS transcription factor)
- ADD3 (adducin 3)
- PAM (peptidylglycine alpha-amidating monooxygenase)
- EHD4 (EH domain containing 4)
- GNG12 (G protein subunit gamma 12)
- USP18 (ubiquitin specific peptidase 18)
- RNASE6 (ribonuclease A family member 6)
- TREX1 (three prime repair exonuclease 1)
- SLITRK6 (SLIT and NTRK like family member 6)
- KCNN3 (potassium calcium-activated channel subfamily N member 3)
- SAMD4A (sterile alpha motif domain containing 4A)
- COL8A2 (collagen type VIII alpha 2 chain)
- FNDC3B (fibronectin type III domain containing 3B)
- CCL3L1 (C-C motif chemokine ligand 3 like 1)
- RCSD1 (RCSD domain containing 1)
- PIP5K1B (phosphatidylinositol-4-phosphate 5-kinase type 1 beta)
- STARD13 (StAR related lipid transfer domain containing 13)
- NMI (N-myc and STAT interactor)
- TLCD1 (TLC domain containing 1)
- RADX (RPA1 related single stranded DNA binding protein, X-linked)
- MNDA (myeloid cell nuclear differentiation antigen)
- BHLHE41 (basic helix-loop-helix family member e41)
- CD55 (CD55 molecule (Cromer blood group))
- DHRS9 (dehydrogenase/reductase 9)
- OMG (oligodendrocyte myelin glycoprotein)
- PCDH9 (protocadherin 9)
- CCL3 (C-C motif chemokine ligand 3)
- SLC2A4RG (SLC2A4 regulator)
- CYTH4 (cytohesin 4)
- SCRG1 (stimulator of chondrogenesis 1)
- OVOS1P (ovostatin 1, pseudogene)
- CCDC8 (coiled-coil domain containing 8 subunit of 3M complex)
- TMBIM1 (transmembrane BAX inhibitor motif containing 1)
- LRRC34 (leucine rich repeat containing 34)
- CNGA3 (cyclic nucleotide gated channel subunit alpha 3)
- MT1G (metallothionein 1G)
- CTSH (cathepsin H)
- SLCO2B1 (solute carrier organic anion transporter family member 2B1)
- PBK (PDZ binding kinase)
- TTYH1 (tweety family member 1)
- IMMP1L (inner mitochondrial membrane peptidase subunit 1)
- NPTX2 (neuronal pentraxin 2)
- PYCARD (PYD and CARD domain containing)
- APBB1IP (amyloid beta precursor protein binding family B member 1 interacting protein)
- HMBS (hydroxymethylbilane synthase)
- PPP1R3G (protein phosphatase 1 regulatory subunit 3G)
- NINJ1 (ninjurin 1)
- RBPMS (RNA binding protein, mRNA processing factor)
- EPAS1 (endothelial PAS domain protein 1)
- STK17B (serine/threonine kinase 17b)
- FPR1 (formyl peptide receptor 1)
- PALD1 (phosphatase domain containing paladin 1)
- ITIH3 (inter-alpha-trypsin inhibitor heavy chain 3)
- ANKRD20A12P (ankyrin repeat domain 20 family member A12, pseudogene)
- MT1M (metallothionein 1M)
- GLTP (glycolipid transfer protein)
- C1QA (complement C1q A chain)
- DISC1 (DISC1 scaffold protein)
- LILRP2 (leukocyte immunoglobulin-like receptor pseudogene 2)
- CRYBB1 (crystallin beta B1)
- GRAMD1C (GRAM domain containing 1C)
- C1orf54 (chromosome 1 open reading frame 54)
- PDK4 (pyruvate dehydrogenase kinase 4)
- CNN2 (calponin 2)
- FCGR1A (Fc gamma receptor Ia)
- PLEK (pleckstrin)
- FOXJ1 (forkhead box J1)
